Organism: Homo sapiens
Source: ChEA3 tissue library, adipose
Content: genes co-expressed with the factor in samples of this tissue

Co-expressed genes (300):
DYNLL1P3, TECRP2, HSPD1P8, BTF3L4P1, KRT19P1, ATP5F1AP7, RBMXP1, SETP1, AC026271.5, AC016716.1, COX5BP1, RANP5, RP11-458F8.3, PA2G4P2, EEF1A1P38, SUCLA2P3, TBCAP1, ATP5F1BP1, VPS35P1, RP1-136J15.5, DCAF8L2, CYCSP48, RP11-567G24.1, RP11-30M20.1, RPS4XP19,
SP3P, MEMO1P3, RP11-77P16.1, YWHABP1, AC017079.3, CNOT7P1, AC108039.1, RP11-164H5.1, RP11-347H15.2, RPL29P24, RPS8P6, PMPCAP1, RP11-286H14.4, PPP1R14BP2, NPM1P52, RPS8P3, BTF3P4, RP1-22N22.1, AC009413.2, PIN4P1, EEF1A1P16, RPL36AP6, IGBP1P4, RP11-154D3.1, SBF1P1,
RP11-543B16.2, HSPD1P2, CTD-2102P23.1, TMPOP2, CTD-2122P11.1, CTD-2061E19.1, AC114755.4, VDAC1P5, RP11-229A12.2, EEF1A1P17, ATP6V1E1P1, RP11-389O22.4, RPL17P51, RP11-440K22.1, RP3-406A7.3, EEF1A1P10, RP11-272G22.2, RP11-379K17.5, RANP6, CYCSP33, EIF5AP4, ATP5MC2P1, RP11-215P8.1, EXOC5P1, EIF3LP3,
AC104076.2, OLA1P1, RPL7AP60, RP11-265G8.3, EEF1B2P2, RP11-343B5.1, RP13-75G22.1, AC079305.5, RP11-538P18.1, SEPTIN7P7, RP11-104D3.2, DDX6P1, AC068137.13, RP11-313E4.1, KB-1205A7.1, RPL10L, FOXJ1, RP11-356M20.1, RPS17P2, PKMP4, RP11-204K16.1, CTC-398G3.2, RPS19P1, RPL24P4, RP11-265B8.5,
COP1P1, SNX6P1, PSMD8P1, EIF5AP2, AF131215.1, RP11-109P14.8, RP5-854E16.2, CTD-2538A21.1, RP4-570O12.2, RPL7AP38, PAICSP2, RP13-93L13.2, EEF1A1P7, RP11-369G6.2, AC092569.2, RPSAP25, PCNPP3, RP11-126D17.1, RPSAP23, RP11-347C18.1, RPL12P21, RPL31P11, YWHAEP5, CTC-448F2.3, RPSAP28,
SEPHS1P4, RPL7P5, RP11-460I13.6, RP11-829H16.2, SLC31A1P1, BTF3P7, IMMTP1, RP11-214N15.5, EEF1A1P15, RP11-329A14.2, AC010492.2, AC092573.2, RPS4XP21, CTB-85P21.1, HLA-G, SFTA3, HNRNPKP1, AC006445.6, RPL5P29, KRT18P43, LA16C-3G11.7, RPSAP11, RPL4P4, VEZF1P1, RP1-182O16.1,
RP3-406A7.1, RNF5P1, TCP1P1, AC125238.2, CTAGE10P, H3P38, RP11-388B24.4, AC099535.4, AHCYP7, RP11-77I22.4, ZFAND6P1, RPL21P13, PA2G4P1, NPM1P43, RP11-296A18.5, RP3-417G15.1, RP11-759L5.2, PKMP1, GS1-590J6.2, CCT5P2, RP11-147K6.2, TCEA1P3, RP11-90H3.1, CCT4P1, VDAC1P10,
RPL12P4, PFN1P1, HNRNPCP10, AFG3L2P1, RP11-30K9.7, TUBB8P9, SOCS5P5, ABCD1P5, RAB6C, BTF3L4P3, VTI1BP3, COX6CP16, RP11-429H5.1, RPLP0P11, NUTF2P7, SUMO1P1, RPS23P7, NPM1P49, YWHAQP7, RPSAP31, RP11-524L6.2, VTI1BP1, RPS15AP25, CTD-2200P10.1, RPL17P20,
ENTR1P2, PROS2P, KRT8P5, RPL7P57, EEF1A1P29, RP11-643G16.3, RP11-361A23.3, RPL4P3, SLC25A5P8, TUBB8, RP11-252I13.1, PSMC1P11, DHX9P1, RP13-347D8.1, EEF1A1P12, RP11-543E8.2, RPS15AP9, CTD-2501O3.2, CCNQP1, RP11-641C17.1, RP11-138H8.4, RPL34P33, RP11-85G20.2, UBBP4, TBPL2,
ARL6IP1P1, RP11-672L10.5, RP11-7D5.2, RP3-507I15.1, RP1-146I3.1, GAPDHP51, RP1-3E10.2, HNRNPA1P18, SMARCE1P3, RP11-452K20.1, RP4-803A2.1, RP11-241J12.3, RPL21P6, BRD7P5, AC104651.2, SEC14L3, GAPDHP29, RP4-580O19.2, RPS7P6, RP11-307I14.2, AC016712.2, RPL36AP21, TUBB4BP2, TUBB8P6, PKLR,
IGBP1P3, RPS4XP10, RP4-775C13.1, RHBDF1P1, PEBP1P2, SLC25A5P5, BIRC8, CTB-52I2.4, SEPTIN7P8, AC091654.7, PON1, PGK1P2, RP11-51O6.1, RP11-666O2.5, PRKAR1AP1, EEF1GP3, RPS4XP17, RPS3AP22, MYL6P2, CYCSP38, NUFIP1P1, MTHFD1P1, CTA-714B7.4, RPS4XP6, HMGN2P40,
HNRNPH1P2, RP6-218J18.2, RPL10P1, RP11-490K7.1, RPL7L1P12, TUBAP2, B3GAT3P1, TUBB4BP7, RP3-514P16.1, AC009502.1, OR7E162P, AC016772.4, RPL15P1, RP11-166J22.1, RPL18P13, NACA3P, RP11-44N17.1, MTND5P10, TINAG, RP11-730G20.2, ATP5PBP7, RP11-481K9.4, RP11-172C16.4, RP11-325O24.2, RP11-39C10.1

Transcription factor: FOXA1 (forkhead box A1)
